polynucleotide 5'-phosphatase activity
Candidozyma auris, Gene Ontology annotations

Catalysis of the reaction: a 5'-phosphopolynucleotide + H2O = a polynucleotide + phosphate.

Identifier: GO:0004651
Parent terms: is a phosphatase activity
Aspect: molecular function
Evidence codes: IEA electronic annotation

Genes annotated directly (1):
- CJI97_000998: enables, IEA
